# enteric nervous system development

Organism: Canis lupus familiaris
Source: Gene Ontology annotations
Aspect: biological process
Evidence codes: IBA biological aspect of ancestor; IEA electronic annotation

The process whose specific outcome is the progression of the enteric nervous system over time, from its formation to the mature structure. The enteric nervous system is composed of two ganglionated neural plexuses in the gut wall which form one of the three major divisions of the autonomic nervous system. The enteric nervous system innervates the gastrointestinal tract, the pancreas, and the gallbladder. It contains sensory neurons, interneurons, and motor neurons. Thus the circuitry can autonomously sense the tension and the chemical environment in the gut and regulate blood vessel tone, motility, secretions, and fluid transport. The system is itself governed by the central nervous system and receives both parasympathetic and sympathetic innervation.

Genes annotated directly (3):
- SOX10 (SRY-box transcription factor 10): involved in, IBA; IEA
- PHOX2B (paired like homeobox 2B): involved in, IBA; IEA
- SOX8 (SRY-box transcription factor 8): involved in, IBA; IEA

Genes annotated directly: involved in, IEA (8):
- PHACTR4 (phosphatase and actin regulator 4)
- EDNRA (endothelin receptor type A)
- FN1 (fibronectin 1)
- SLC6A4 (solute carrier family 6 member 4)
- GFAP (glial fibrillary acidic protein)
- EDNRB (endothelin receptor type B)
- KIF26A (kinesin family member 26A)
- GDNF (glial cell derived neurotrophic factor)

Identifier: GO:0048484
Parent terms: is a system development; is a animal gross anatomical part developmental process; part of autonomic nervous system development
